Organism: Gallus gallus
Source: miEAA, miRBase Seed family mature

microRNAs (1):
- gga-miR-6598-5p

microRNA set: GCAGCAA
